# positive regulation of glomerular metanephric mesangial cell proliferation

Organism: Homo sapiens
Source: Gene Ontology annotations
Aspect: biological process
Evidence codes: ISS sequence or structural similarity

Any process that increases the frequency, rate or extent of metanephric glomerular mesangial cell proliferation.

Genes annotated directly (1):
- EGR1 (early growth response 1): involved in, ISS

Identifier: GO:0072303
Parent terms: is a positive regulation of glomerular mesangial cell proliferation; is a regulation of metanephric glomerular mesangial cell proliferation
Regulates: positively regulates metanephric glomerular mesangial cell proliferation involved in metanephros development
